Organism: Homo sapiens
Source: miEAA, miRTarBase mature

microRNAs (4):
- hsa-miR-6758-3p
- hsa-miR-4289
- hsa-miR-2909
- hsa-miR-1296-5p

microRNA set: UBE2QL1
